Organism: Homo sapiens
Source: Harmonizome
Gene-disease associations sourced from curated repositories, GWAS catalogues, animal models and the scientific literature

Psychotic Behaviour: DNMT3A, GLDC
Neuronal Ceroid Lipofuscinosis Due To Cathepsin D Deficiency: CTSD
Trauma And Stressor Related Disorders: ADIPOQ, ENPEP
Dermoid Choristoma Of Eye Proper: KRAS, SALL1, SALL4
Displaced Uterus: POR
Accommodation Phosphene Disorder: OPN4, PYCARD, TYMS
Abnormal Adipose Tissue Morphology: ALG11, ALMS1, PORCN, TREM2, TYROBP, VDR
  any structural anomaly of the connective tissue composed of fat cells enmeshed in areolar tissue (Mammalian Phenotype Ontology, MP_0000003)
Intraductal Papilloma Of Breast: AKT1, PIK3CA, TP53
Arteriovascular Degeneration: NOTCH3
Chronic Gastroduodenitis: SERPINB2, SERPINE1
Neuroendocrine Carcinoma, Metastatic: LIAT1, KRT20
Osteochondritis Juvenilis: COL9A2, GABRA1, HMGA2
Pancreatitis Biliary: TNF
Nephrolithiasis-Osteoporosis: SLC34A1, NHERF1
Surfactant Metabolism Dysfunction: ABCA3, CSF2, CSF2RA, CSF2RB, SFTPB, SFTPC
Childhood Grade I Meningioma: AQP4, BRIP1, MIB1, MKI67, TERT, TP53
Cervico-Brachial Neuralgia: SEPTIN9
Asymptomatic Multiple Myeloma: CCN1, CD38
Apocrine Cystadenoma: WNT10A
Hepatic Infarction: CP
Lipofuscinosis: ATP13A2, DNAJC5, GRN, TARDBP
  accumulation of intracellular autofluorescent material, in the form of brownish fatty pigment, in lysosomes as a normal part of senescence or aging (Mammalian Phenotype Ontology, MP_0008842)
Chromosome 3, Trisomy 3Q: CD38, DERL3, NIPBL, SYVN1, TBL1XR1
Spinal Arteriovenous Malformation: ACVRL1, ENG
Chronic Myelomonocytic Leukemia: BRAF, FANCB, PTPRC, TET2
  A myelodysplastic-myeloproliferative disease characterized by monocytosis, increased monocytes in the bone marrow, variable degrees of dysplasia, but an absence of immature granulocytes in the blood. (Human Phenotype Ontology, HP_0012325)
Hb E Beta-Thalassemia: AHSP, HBA1, HBA2
Transient Bullous Dermolysis Of The Newborn: COL7A1
  Transient bullous dermolysis of the newborn is a rare subtype of dystrophic epidermolysis bullosa (DEB, see this term) characterized by generalized blistering at birth that usually regresses within the first 6 to 24 months of life. (Orphanet Rare Disease Ontology, Orphanet_79411)
Acute Tonsillitis: LBR, NT5E
Spitz Nevus, Somatic: HRAS
Scurvy: HP, TNF
  OMIM mapping confirmed by DO. [SN]. (Human Disease Ontology, DOID_13724)
Idiopathic Eosinophilic Myositis: CAPN3, CCT3

Collection: DisGeNET Gene-Disease Associations
